Organism: Gallus gallus
Source: Gene Ontology annotations
Aspect: biological process
Evidence codes: IBA biological aspect of ancestor; IDA direct assay; IEA electronic annotation

Genes annotated directly (3):
- GPR50 (G protein-coupled receptor 50): involved in, IDA (part of astrocyte) PMID:12203393; IEA
- MTNR1A (melatonin receptor 1A): involved in, IDA (part of astrocyte) PMID:12203393; IEA
- TIGAR (TP53 induced glycolysis regulatory phosphatase): involved in, IBA

Genes annotated directly: involved in, IEA (8):
FLCN, NCOR1, TRIM63, FBP1, PPARA, MTNR1B, PFKFB1, CBFA2T3

Further genes annotated to more specific terms (1):
PPP2CA

GO term: negative regulation of glycolytic process
Any process that stops, prevents, or reduces the frequency, rate or extent of glycolysis.
Identifier: GO:0045820
Synonyms: down regulation of glycolysis; down-regulation of glycolysis; downregulation of glycolysis
Parent terms: is a regulation of glycolytic process; is a negative regulation of purine nucleotide catabolic process; is a negative regulation of carbohydrate metabolic process; is a negative regulation of ATP metabolic process
Regulates: negatively regulates glycolytic process
Child terms with annotated genes: negative regulation of glycolytic process through fructose-6-phosphate (2)
